# TYRA-300

Organism: Homo sapiens
Source: Probes & Drugs

Targets (11):
- FGFR1 (fibroblast growth factor receptor 1): inhibitor; biochemical pActivity 6.56
- FGFR2 (fibroblast growth factor receptor 2): inhibitor; biochemical pActivity 6.8
- FGFR3 (fibroblast growth factor receptor 3): inhibitor; biochemical pActivity 7.96; cellular pActivity 7.82
- FGFR4 (fibroblast growth factor receptor 4): inhibitor; biochemical pActivity 6.39
- FLT1 (fms related receptor tyrosine kinase 1): biochemical pActivity 6.7
- FLT4 (fms related receptor tyrosine kinase 4): biochemical pActivity 8.68
- JAK2 (Janus kinase 2): biochemical pActivity 7.44
- JAK3 (Janus kinase 3): biochemical pActivity 6.69
- KCNH2 (potassium voltage-gated channel subfamily H member 2): cellular pActivity 5.03
- KDR (kinase insert domain receptor): biochemical pActivity 6.49
- LTK (leukocyte receptor tyrosine kinase): biochemical pActivity 7.19
